actin cortical patches present in increased numbers
Schizosaccharomyces pombe, PomBase single-locus phenotype annotations

A physical cellular phenotype observed in the vegetative growth phase of the life cycle in which cells contain more actin cortical patches than normal.

Identifier: FYPO:0004972
Synonyms: actin cortical patches present in greater numbers; actin cortical patches present in increased numbers during vegetative growth; actin patches present in increased numbers; F-actin patches present in increased numbers; more actin cortical patches present during vegetative growth
Parent terms: is a abnormal actin cortical patch

Genes whose perturbation gives this phenotype (2):
- fim1 (fimbrin): fim1+ (wild_type, Overexpression, microscopy) PMID:11694585; fim1+ (wild_type, Overexpression, microscopy) PMID:19713940
- myo1 (myosin I myo1): myo1delta (deletion, microscopy) PMID:26345368
